fungal-type cell wall polysaccharide biosynthetic process
Saccharomyces cerevisiae S288C, Gene Ontology annotations

The chemical reactions and pathways resulting in the formation of the polysaccharides which make up the fungal-type cell wall.

Identifier: GO:0051278
Parent terms: is a cell wall polysaccharide biosynthetic process; is a fungal-type cell wall polysaccharide metabolic process; part of fungal-type cell wall biogenesis
Child terms with annotated genes: fungal-type cell wall beta-glucan biosynthetic process (12)
Aspect: biological process
Evidence codes: IBA biological aspect of ancestor

Genes annotated directly (3):
- GSC2 (1,3-beta-glucan synthase GSC2): involved in, IBA
- FKS3 (putative 1,3-beta-D-glucan synthase): involved in, IBA
- FKS1 (1,3-beta-D-glucan synthase): involved in, IBA

Further genes annotated to more specific terms (12):
- GAS1 (1,3-beta-glucanosyltransferase GAS1)
- GTB1 (Gtb1p)
- CWH41 (mannosyl-oligosaccharide glucosidase)
- KAR2 (Hsp70 family ATPase KAR2)
- ROT2 (glucan 1,3-alpha-glucosidase ROT2)
- GAS4 (1,3-beta-glucanosyltransferase)
- KRE5 (Kre5p)
- PBR1 (putative oxidoreductase)
- SMI1 (Smi1p)
- GAS3 (putative 1,3-beta-glucanosyltransferase)
- GAS5 (1,3-beta-glucanosyltransferase)
- GAS2 (1,3-beta-glucanosyltransferase)
